Gene list: Neural crest cell migration during development
Species: Homo sapiens
Database: Harmonizome dataset WikiPathways Pathways 2024
Link: https://www.wikipathways.org/pathways/WP4564.html
Set type: pathway
Association: protein-pathway associations from curated pathways
Measurement: association by literature curation

Genes (40):
MMP9, CDH11, MMP2, AKT3, EPHB2, STAT3, PIK3CG, AKT1, BDNF, EPHB3, PIK3R6, TRIO, PAK1, F2RL2, EPHB6, TWIST1, PIK3CB, EPHB1, EPHB4, FOS, PIK3R5, RAC1, NGFR, ARF1, BUB1B-PAK6,
PAK6, PIK3R3, TIAM1, MMP8, RHOA, PAK4, PIK3R4, PAK3, PIK3CD, NGEF, PAK2, AKT2, PIK3CA, PAK5, JUN
